Mast Cell Stomach Human
Homo sapiens, Enrichr library CellMarker 2024

Set type: marker genes of a cell type
Resource: http://bio-bigdata.hrbmu.edu.cn/CellMarker/

Genes (30):
- ADCYAP1 (adenylate cyclase activating polypeptide 1)
- CALB2 (calbindin 2)
- CEACAM8 (CEA cell adhesion molecule 8)
- CLU (clusterin)
- CMA1 (chymase 1)
- CPA3 (carboxypeptidase A3)
- CTSG (cathepsin G)
- ELANE (elastase, neutrophil expressed)
- GATA2 (GATA binding protein 2)
- HDC (histidine decarboxylase)
- HPGD (15-hydroxyprostaglandin dehydrogenase)
- HPGDS (hematopoietic prostaglandin D synthase)
- KIT (KIT proto-oncogene, receptor tyrosine kinase)
- MAOB (monoamine oxidase B)
- MEN1 (menin 1)
- MLPH (melanophilin)
- MPO (myeloperoxidase)
- MS4A2 (membrane spanning 4-domains A2)
- NR0B1 (nuclear receptor subfamily 0 group B member 1)
- PPM1H (protein phosphatase, Mg2+/Mn2+ dependent 1H)
- PRG2 (proteoglycan 2, pro eosinophil major basic protein)
- PTGDS (prostaglandin D2 synthase)
- PTGS1 (prostaglandin-endoperoxide synthase 1)
- RGS13 (regulator of G protein signaling 13)
- SIGLEC6 (sialic acid binding Ig like lectin 6)
- SLC18A2 (solute carrier family 18 member A2)
- SLC24A3 (solute carrier family 24 member 3)
- TAL1 (TAL bHLH transcription factor 1, erythroid differentiation factor)
- TPSAB1 (tryptase alpha/beta 1)
- VWA5A (von Willebrand factor A domain containing 5A)
